HUPT4
Homo sapiens, Harmonizome dataset CCLE Cell Line Gene CNV Profiles

Set type: cell line
Association: gene-cell line associations by copy number variation of gene across cell lines
Measurement: copy number variation by microarray

High copy number (938):
KCNJ16, PPP2R3A, MSL2, TFDP2, PIK3CB, TOPAZ1, PIWIL1, POU6F2, ZNF197, ZNF35, ZNF660, LINC00691, NR1D2, SLC6A10P, TCAIM, ZNF445, UBE2E2, POMGNT2, GASK1A, THRB-AS1, MIR4792, THRB, FZD10, FZD10-AS1, LOC100190940,
OR8G2P, NKIRAS1, RPL15, UBE2E1, LINC01257, ZKSCAN7, CEP112, SGO1-AS1, SGO1, RAB5A, EFHB, PP2D1, SEC22C, SS18L2, VIPR1, HIGD1A, KRABD1, ZBTB47, ZNF662, NKTR, CYP8B1, ACKR2, CCDC13, KLHL40, CCDC13-AS1,
HHATL, CCDC59, C12orf42, STAB2, LYZL4, DRAM1, VENTXP7, WASHC3, PMCH, IGF1, NUP37, PARPBP, APRG1, LINC00693, STX2, RAN, NTS, RARB, RIMBP2, ADGRD1, KAT2B, GOLGA4, METTL25, SFSWAP, LINC00485,
ASCL1, MIR4791, MIR128-2, BRAP, MIR1252, OSBPL10-AS1, PAH, MORN3, ORAI1, GADL1, CCK, PAWR, RASSF9, PHETA1, TGFBR2, NEK10, SLC4A7, SH2B3, EOMES, SLC41A2, ALDH1L2, OXSM, LINC00692, NGLY1, CKAP4,
TCP11L2, NUAK1, TOP2B, MIR4442, SLC15A4, MIR617, GLT1D1, ALX1, MIR4497, TRPV4, MIR3612, GLTP, TCHP, GIT2, ANKRD13A, C12orf76, MIR892A, MIR892B, MIR888, MIR891A, MIR891B, MIR890, SLITRK2, RAP2C, MMP17,
SATB1, LIN7A, MIR618, ATP2B1-AS1, KCNH8, SETD1B, LINC01089, HPD, RHOF, TMEM120B, TSPAN19, LRRIQ1, NT5DC3, STT3B, PUS1, RNF34, PABIR2, KITLG, RLIG1, CEP290, TMTC3, ZC3H11D, RPL6, GPD1L, LRCOL1,
DDX51, NOC4L, P2RX2, OAS1, OAS3, OAS2, RPH3A, HVCN1, PPP1CC, CCDC63, LRRC3B, ZNF385D, EPM2AIP1, DCLK3, TRANK1, PGAM5, PXMP2, SETMAR, UTP20, SPIC, ARL1, ATXN2, POLR3B, LRRFIP2, MLH1,
SLC17A8, GNPTAB, POLE, NDUFA12, MYBPC1, GAS2L3, SYCP3, ANO4, CHPT1, SLC9A6, FHL1, MMGT1, SLC5A8, NR1H4, LOC440117, AZI2, FOXN4, CMC1, ACACB, PPP1R12A, MIR3922, WASHC4, FICD, ISCU, CMKLR1,
SART3, WSCD2, TMEM263, MTERF2, ANAPC5, MYF6, MYF5, LINC00943, LINC00944, PTPRQ, SLC6A15, VILL, MIR26A1, FAM222A, FAM222A-AS1, IFT81, MIR4303, MIR1251, MIR135A2, ANKLE2, MYL2, VHRT, ENOX2, ARHGAP36, HS6ST2-AS1,
MBNL3, STK26, OR13H1, IGSF1, ZNF860, OSBPL10, PSMD9, POC1B-GALNT4, GALNT4, ATP2B1, UQCC6, MIR3652, HSP90B1, TDG, BCL7A, CFAP251, MMAB, UBP1, TTC41P, MVK, NEDD1, LOC100128554, USP30-AS1, DAO, SVOP,
UNG, ALKBH2, USP30, SSH1, TMPPE, SUSD5, CRTAP, ARPP21, MAPKAPK5-AS1, ADAM1A, ALDH2, ERP29, TMEM116, CNOT10, CCR4, GLB1, TRIM71, FBXL2, LHX5, SDSL, PLBD2, SDS, LOC100505978, INTS6L, SYT1,
TRAK1, LOC100130238, SNORA49, EP400P1, ULK1, EP400, GALNT9, CAMKK2, RTL8B, RTL8C, SMIM10, MIR503, PABIR3, MOSPD1, MIR424, MIR503HG, MIR450A1, MIR450A2, MIR450B, MIR542, PHF6, HPRT1, CCDC160, MIR106A, MIR19B2,
MIR92A2, MIR363, MIR18B, MIR20B, KDM2B, MIR4790, PLCD1, DLEC1, ACAA1, OXSR1, MYD88, SLC22A14, SLC22A13, ARL8B, EDEM1, CMTM6, DYNC1LI1, CMTM8, CMTM7, MOBP, P2RX4, PDCD6IP, TBX5-AS1, TBX5, EIF1B,
TCTN1, ANAPC7, CUX2, STAC, GLIS3-AS1, ZCWPW2, PLAC1, LINC00629, KRT19P2, MIR492, ASCL4, PRDM4, PWP1, SRD5A1P1, F9, LINC00632, SOX3, CD40LG, ARHGEF6, MIR934, CDR1, LINC00892, ADGRG4, GPR101, LDOC1,
FGF13, FGF13-AS1, MIR504, MAP7D3, ACTR6, DEPDC4, GOLGA2P5, MIR1827, SCYL2, SUMF1, BTG1, CLLU1, CLLU1-AS1, CFAP73, SLC8B1, RITA1, DRC10, DDX54, TPCN1, CORO1C, PLEKHG7, SELPLG, TMEM119, ARHGEF35, OTOGL,
EGOT, CRY1, ENTPD3-AS1, ENTPD3, ZNF619, ZNF620, ZNF621, RPL14, LINC02393, CCDC92, MLXIP, RIC8B, RFX4, LOC100287944, TMEM233, C12orf75, CHFR, GOLGA3, RAB33A, ZNF280C, RBMX2, GPR119, SLC25A14, CCER1, LINC00615,
GPC4, TFDP3, USP26, FRMD7, NDUFS4, MIR4273, LOC643770, SLC9A7P1, CLASP2, LINC00939, CCR8, CX3CR1, XIRP1, GORASP1, TTC21A, SLC25A38, WDR48, RPSA, SNORA6, SNORA62, NAA25, CSRNP1, MIR4699, MAGEC2, ACSS3,
HCFC2, NFYB, PPFIA2, KCTD10, UBE3B, MIR514A1, ATP6V0A2, TRAFD1, DTX1, RBM19, BHLHE40-AS1, BHLHE40, SMIM10L2A, ZNF75D, PTPRG-AS1, CXorf66, MIR505, SMIM10L2B, RTL8A, ETDB, LOC728084, MKRN9P, P2RX7, TBX3, ATP2A2,
CDK2AP1, GPN3, FAM216A, VPS29, PPTC7, RAD9B, ARPC3, SBNO1, FGD6, LOC339862, ZIC3, LOC728739, BRS3, HTATSF1, VGLL1, MIR320D2, SPANXD, SPANXN1, NR2C1, LINC00960, MIR3714, FRG2C, LINC01619, VEZT, MIR331,
MIR3685, RASAL1, APPL2, DAZL, PEBP1, VSIG10, WSB2, RFC5, MRGPRX1, MIR4472-2, ITGA9, DNAH10, DIABLO, B3GNT4, IL31, VPS33A, LRRC43, PLCL2, PRKAB1, HSPB8, LINC00934, SPANXC, AACS, ITPR1, OCRL,
ELF4, XPNPEP2, SASH3, APLN, AIFM1, BCORL1, SMARCA1, EPYC, FIRRE, GPC3, SCN10A, ACVR2B, ACVR2B-AS1, SCN5A, EXOG, XYLB, USP44, HECTD4, SLC25A3, SNORA53, ULK4, FEZF2, EID3, ZNF10, MIR4498,
RAB35, TBC1D5, SUDS3, SPANXB1, SPANXN4, MAGEC3, MAGEC1, GLT8D2, EPHA3, MIR509-2, MIR510, MIR509-3, MIR509-1, MIR508, MIR514B, MIR506, MIR507, FMR1-AS1, FMR1, FMR1NB, MAPKAPK5, ACAD10, EEA1, METAP2, CT55,
CEP15, ZNF449, FBRSL1, MIR620, FAM86DP, RMST, HCAR1, HCAR3, HCAR2, RSRC2, DENR, KNTC1, HNF1A-AS1, HNF1A, OASL, C12orf43, CEP83-DT, MIR5700, LINC00698, DCN, LOC100507091, EIF1B-AS1, MTRFR, MPHOSPH9, SOCS2,
SOCS2-AS1, LOC390705, CT45A6, MIR1178, CIT, MYRIP, SNORD61, RBMX, SPANXN2, SLITRK4, UBE2NL, MIR1324, UBE2N, MRPL42, OXNAD1, DPH3, NOPCHAP1, BICDL1, MAP1LC3B2, LINC00173, ZNF268, NOS1, LINC00507, SCN11A, DDX55,
AMDHD1, ZNF664, ZNF605, ZDHHC9, UTP14A, SNRPF, TMPO-AS1, TMPO, ATP11C, LRRN1, DUSP6, KSR2, SPANXN3, GLIS3, ZNF140, MIR548I4, ACADS, PLXNC1, CEP83, POC1B, MED13L, RILPL2, KMT5A, ABCB9, ARL6IP4,
OGFOD2, MIR4304, VPS37B, HIP1R, CCDC62, TMCC3, KERA, LUM, PITPNM2, PTPN11, ELK3, CDK17, ABTB3, GARIN6, SRRM4, COLQ, METTL6, MIR4270, CRADD, EAF1, HACL1, SH3BP5-AS1, NR2C2, CAPN7, COL6A4P1,
RBSN, FGD5-AS1, MRPS25, SH3BP5, RFTN1, SPRING1, RNFT2, HRK, MYO1H, TMEM132B, SNRNP35, MIR3908, RILPL1, MAGI1-AS1, TMED2, FGD5, WWOX, HAL, LTA4H, ZNF26, DHX37, RFLNA, NTN4, HS6ST2, FBXO21,
MCF2, TESC, APAF1, IKBIP, SLC6A6, CCDC174, RPLP0, GCN1, XPC, TMEM43, CHCHD4, LSM3, CLIP1-AS1, CT45A5, SPPL3, POP5, UNC119B, MIR4700, MLEC, CABP1, CTNNB1, ZCCHC8, LRIG1, TRNT1, CRBN,
IL5RA, MIR563, ANKRD28, ASCC3, MGAT4C, CT45A2, SAGE1, BTD, SCARB1, CLIP1, MAGI1, LINC00606, MIR885, PXN-AS1, SEC13, PXN, GHRLOS, GHRL, LINC00852, UBC, MIR5188, BRK1, BRI3BP, HRH1, CNTN4-AS2,
GRIP2, LHFPL4, EBLN2, RAD18, LINC00870, EIF2B1, GBE1, ADAMTS9, SNTN, THOC7, C3orf49, CNTN3, PRICKLE2-AS3, ROBO1, FAM194C, ZNF717, COX6A1, SLC6A11, FANCD2OS, CIDECP1, LOC401052, FANCD2, EMC3, SLC6A1-AS1, IRAK2,
SYNPR, LINC00312, SIRT4, PLA2G1B, MSI1, MIR4272, ATXN7, SYNPR-AS1, KBTBD8, SSUH2, CAV3, OXTR, ZNF664-RFLNA, ZNF84, TRIAP1, PSMD6-AS2, TATDN2, FGD5P1, TAOK3, CT45A3, SLC25A26, VGLL4, PRICKLE2-AS2, PRICKLE2-AS1, LINC00994,
SRGAP3, SHQ1, THUMPD3-AS1, THUMPD3, SETD5, RNF10, LOC643339, OGG1, BRPF1, CAMK1, TADA3, ARPC4, TAFA4, MIR1284, GPR27, PROK2, EIF4E3, CNTN4, CT45A1, CHST11, WNT7A, CRELD1, PRRT3, PRRT3-AS1, ADAMTS9-AS2,
MTMR14, TPRXL, SLC6A1, CCDC60, GXYLT2, PPP4R2, MIR5688, VHL, GATC, SRSF9, NRAV, DYNLL1, COQ5, SUCLG2, PSMD6, HDAC11, NUP210, RYBP, ATP2B2, TAMM41, PRICKLE2, CIDEC, JAGN1, IL17RE, IL17RC,
ARPC4-TTLL3, TTLL3, RPUSD3, CPNE9, MIR3136, TMF1, MKRN2OS, TIMP4, MKRN2, SYN2, TSEN2, PPARG, CADM2, FOXP1, FBLN2, CHL1, TMEM132C, PDZRN3, ATG7, NCOR2, TMEM40, UBA3, CCDC38, TXNRD1, TMTC2,
MIR514A2, MIR514A3, HTR1F, EOGT, ROBO2, GRM7, POU1F1, MIR4795, CHMP2B, LINC00620, NUDT4, ARHGEF5, SNORA7A, RPL32, CAND2, IQSEC1, LMOD3, ARL6IP5, LOC283194, C3orf38, ZNF654, TAFA1, FRMD4B, GTF2H3, BLTP3B,
CADM2-AS2, CGGBP1, CTDSPL, DOCK4, LMCD1-AS1, LMCD1, KIAA1217, PTPRG, OR5L2, OR5D13, OR5T2, OR5D18, OR5D14, OR5L1, VGLL3, AFF2, OR5J2, OR5D16, TMEM132D, OR5AS1, MAMLD1, TRIM51, OR8H3, MIR2114, TRIM49,
OR8I2, OR8H2, NMBR, OR8J3, OR8K5, CADPS, OR5I1, MITF, OR10AG1, IDS, EOLA1-DT, OR5F1, MTM1, MTMR1, MIR4330, CD99L2, HMGB3, EOLA2-DT, OR7E5P, HERC2P2, ANKS1B, OR5W2, RYR2, GABRE, MAGEA4,
MIR452, CNGA2, FATE1, PRRG3, GPR50, VMA21, OR4C11, EOLA1, MAGEA11, MIR105-2, MIR105-1, MIR767, EOLA2

Low copy number (1376):
KCNV2, PUM3, CDC25B, FAM161B, VLDLR, NPIPA1, LOC339529, NOMO1, MIR873, MIR876, DMRT3, DMRT2, DMRT1, RFX3, DOCK8-AS1, LINC01242, IFNK, C9orf72, TUSC1, AFG2A, LRRC19, CYBRD1, FUT2BP, VLDLR-AS1, LCE2C,
TGIF2LY, KANK1, OTOAP1, FAM86B3P, GPATCH2, FUT2, DGAT2L6, EQTN, MOB3B, PLAA, CAAP1, IFT74, LOC100506422, DMRTA1, POMZP3, FRMD3, LOC100133091, SMYD3, KCNG2, KRT85, LINC01239, NBPF10, PDK3, MIR554, CGN,
TIPE2, TNFAIP8L2-SCNM1, SEMA6C, VPS72, SCNM1, LYSMD1, TMOD4, PSMD4, RFX5, ZNF687, PI4KB, PIP5K1A, SELENBP1, CIMIP6, ANXA9, CDC42SE1, BNIPL, C1orf56, MLLT11, MINDY1, GABPB2, PLD5, ASCL5, CYB5R1, ZBED6,
PCAT6, MGAT4EP, ADIPOR1, RABIF, FMOD, TMEM183A, KLHL12, PTPN7, GPR37L1, ADORA1, OPTC, ZC3H11A, SNRPE, BTG2, BTG2-DT, ARL8A, CHIT1, CHI3L1, PRELP, SNORA77, LAX1, LINC00260, KDM5B, UBE2T, PTPRVP,
LGR6, ZNF732, SEC22B, H3C13, FOXD4, FCGR1A, ZNF281, ME3, PLEKHO1, TARS2, CTSK, GOLPH3L, ENSA, MCL1, CTSS, ECM1, ADAMTSL4, FALEC, MIR4257, SV2A, PRPF3, BOLA1, H2BC21, H2AC21, H2AC20,
OTUD7B, MTMR11, SF3B4, SMARCA2, LOC649352, DOCK8, PIR, GPHRB, GJA8, CERS2, RPTN, C2CD4D, S100A11, S100A10, THEM5, THEM4, TCHHL1, LOC100132111, LINGO4, RIIAD1, OAZ3, CELF3, POGZ, LINC00628, PDIA3P1,
PRKAB2, HYDIN2, CHD1L, DDX59, TMEM9, IGFN1, ZBTB41, ASPM, PKP1, LAD1, PIK3C2B, INAVA, GPR25, KIF21B, CACNA1S, PHLDA3, CNTN1, MIR5191, LOC148709, RPS10P7, SOX13, LINC00303, MYOG, ATP2B4, KISS1,
GOLT1A, ETNK2, REN, SFTPA1, ADAMTS3, NOTCH2NLA, MDM4, TMEM81, RBBP5, PEX11B, RBM8A, GNRHR2, MIR181B1, HJV, MIR181A1, ITGA10, TXNIP, POLR3GL, ANKRD34A, LHX9, C1orf53, LIX1L, TMCC2, PPP1R12B, CCNQP1,
LOC284581, SLC45A3, RAB29, FLG, SLC41A1, NUCKS1, ELK4, LEMD1-AS1, SLC60A1, CDK18, LOC284578, ANP32E, CA14, HORMAD1, APH1A, CIART, C1orf54, RPRD2, NUAK2, PIR-FIGF, SETDB1, ACP6, MIR5087, TCHH, TUFT1,
MRPL9, H2BC20P, PRUNE1, FMO5, KIF14, CAMSAP2, ATP8B3, SHISA4, TNNI1, F13B, TNNT2, MIR135B, MIR3180-4, RNPEP, ELF3, RRN3, TIMM17A, NUDT17, PIAS3, POLR3C, LTAP1, DSTYK, CFAP141, MIR190B, RPS27,
SLC39A1, RAB13, JTB, CRTC2, CREB3L4, CNTN2, ELAVL2, CD160, PTPRC, ATP6V1G3, GPHRA, LINC00862, SLC26A9, PM20D1, FLG2, CRNN, HRNR, KLHDC8A, VPS45, RFPL4A, ADGRG2, TDRKH, PSMB4, ETV3L, ETV3,
CYCSP52, INSRR, SH2D2A, HDGF, CRABP2, PRCC, MRPL24, METTL25B, ISG20L2, FCRL4, CD1C, CD1A, LOC646268, DEFB109A, LOC728989, MIR1231, IPO9, MIR484, LEMD1, MYBPH, COL18A1-AS1, B3GALT2, NES, BCAN, LCE5A,
CRCT1, PSAPL1, HAX1, ANKRD35, RNF115, IL6R, CHTOP, S100A13, S100A14, S100A16, S100A1, ILF2, S100A5, S100A4, S100A6, S100A3, S100A2, NPR1, DENND4B, SLC27A3, GATAD2B, TPM3, LRRN2, MRPS21, PDZK1,
SNX27, DEFB4B, RUMY1, NR5A2, LINGO2, GJA5, PIGC, MIR214, DNM3OS, MIR3120, MIR199A2, METTL13, VAMP4, MYOC, FCRL5, MIR765, LRRC71, ARHGEF11, FCRL1, FCRL2, FCRL3, CD5L, CD1B, OR10K2, PPFIA4,
WLS, MPV17L, CRB1, MARF1, CFHR5, SPRR2G, SPRR2F, SPRR2C, LELP1, PRR9, GNG12-AS1, BCL9, FAM66A, CEP89, SLC8A1-AS1, TTC24, MIR9-1HG, NAXE, HAPLN2, GPATCH4, MIR9-1, BGLAP, RHBG, TSACC, PAQR6,
VHLL, SMG5, GLMP, TMEM79, LMOD1, RGS18, TLCD4-RWDD3, AVPR1B, LORICRIN, PGLYRP3, S100A7, S100A7P3, PGLYRP4, AQP10, S100A7A, ATP8B2, S100A8, UBAP2L, S100A12, NUP210L, SELE, FUS, CCT3, KLHL20, ANKRD45,
LOC730159, PRDX6, TNFSF18, TNFSF4, OR6K6, OR6N2, OR6N1, OR6K2, GORAB, FMO2, FMO6P, TOP1P1, C1orf105, SUCO, FASLG, METTL18, RORC, PEAR1, NTRK1, OR10Z1, OR10R2, OR6P1, OR10T2, CD1E, OR10K1,
OR10X1, CD1D, ODR4, TPR, PRG4, OCLM, SNORD47, SNORD44, SNORD81, SNORD80, ZBTB37, GAS5, SNORD77, SNORD74, SNORD75, SNORD78, SNORD79, SNORD76, GAS5-AS1, MIR557, NAV1, PRRX1, LCE6A, IVL, LCE1B,
LCE1A, SMCP, SPRR4, SPRR3, SPRR1A, SPRR1B, SPRR2E, SPRR2D, SPRR2A, SPRR2B, PTGS2, MIR1295A, MIR1295B, FMO3, PCDH11Y, MEF2D, PMF1, PMF1-BGLAP, IQGAP3, FIRRM, SCYL3, LCE2D, LCE3A, SNAPIN, OR6K3,
NEK7, MPHOSPH6, CENPL, MNDA, PRRC2C, CLCN4, SHROOM2, SELL, CREG1, PDC, RC3H1, TIPRL, ANKRD36BP1, SFT2D2, MPC2, IVNS1ABP, GS1-279B7.1, LOC100505918, XCL2, XCL1, ZNG1A, EDEM3, CYTH1, RNF2, TRMT1L,
NBPF14, DENND1B, NTAN1, POGK, ILDR2, TADA1, MAEL, STX6, MIR3121, SPTA1, FLJ23867, IER5, LINC01699, LCE4A, LCE2A, LCE1F, KPRP, TSEN15, CHRNB2, FMO4, RGS4, RGS5, AIM2, IFI16, SMG1P3,
FMO1, LOC100190986, NPIPB3, RGS21, SLC25A37, ADCY10, SLC9C2, DARS2, LCE3E, CFAP126, SDHC, MPZ, LINC01142, CCDC181, BLZF1, SLC19A2, RCSD1, FMO9P, SERPINC1, TBX19, LCE3D, KRTCAP2, MTX1, MIR92B, MUC1,
THBS3, TRIM46, PMVK, CKS1B, MIR4258, PYGO2, PBXIP1, SHC1, ZBTB7B, ADAM15, DCST1, EFNA4, EFNA3, LOC100505666, DCST2, SLC2A13, TOR3A, PLA2G4A, LINC00624, DPT, MIR4654, MIR556, C1orf226, SPATA46, UHMK1,
HSD17B7, GPA33, STYXL2, LHX4-AS1, TOR1AIP2, ACBD6, CEP350, LCE1C, SHCBP1L, LOC100505795, RGS8, SLC25A44, SEMA4A, LOC440700, FCRLB, DUSP12, RPL31P11, FCRLA, NTMT2, MIR3119-1, MIR3119-2, PYHIN1, RHEX, C1orf21, MIR3658,
SMG7, SHE, SMG7-AS1, NCF2, APOBEC4, ARPC5, UBE2Q1, COLGALT2, TDRD10, LYRM1, NUF2, RASAL2-AS1, CADM3-AS1, OR10J1, OR10J3, ACKR1, CADM3, DUSP23, CRP, LINC01133, CFAP45, VSIG8, RGS13, FAM78B, MIR921,
SSR2, RGS1, LCE2B, IL24, FCAMR, FCMR, TEK, PIGR, FCER1G, TOMM40L, MIR5187, APOA2, ADAMTS4, NDUFS2, NR1I3, PCP4L1, NIT1, KLHDC9, B4GALT3, PFDN2, UFC1, ARHGAP30, USF1, NECTIN4, DEDD,
USP21, PPOX, TSTD1, SRGAP2, NDE1, MIR548AJ2, SLC7A5P2, MYH11, F5, CCDC190, ANKS4B, ZP2, LDAF1, ABCA15P, CRYM, PPP1R15B, GPR161, ATP1B1, LINC00626, CD247, LENEP, FLAD1, EFNA1, FAM20B, SCARNA4,
SNORA80E, RXFP4, RIT1, KHDC4, ARHGEF2, C16orf82, MR1, OLFML2B, SH2D1B, POU2F1, QSOX1, ZNF648, RNASEL, DHX9, LMX1A, LOC284648, CASQ1, NHLH1, DCAF8, SUMO1P3, PEA15, ATP1A2, KCNJ10, PIGM, TMCO1,
MOSMO, UQCRC2, RUSC1, CLK2, RUSC1-AS1, ENTREP3, FDPS, SCAMP3, VWA3A, MIR555, DCUN1D3, LOC81691, ACSM3, THUMPD1, ERI2, RRN3P1, RGL1, ADAR, SEC16B, NCSTN, ITLN2, ITLN1, OR10J5, APCS, FCRL6,
IGSF9, TAGLN2, RGS2, MIR181A1HG, LY9, SLAMF7, RAB25, LAMTOR2, MEX3A, UBQLN4, NFASC, GPR52, LOC100506023, SYT2, MRPS14, PFKFB2, YOD1, DYRK3, CD55, C4BPA, C4BPB, RASSF5, IL10, GBA1, ARNT,
F11R, IKBKE, SYT11, OR6Y1, LOC554206, LILRA3, HMCN1, C1orf116, RGS16, COG7, DPM3, SLC50A1, ANGPTL1, GON4L, CSRP1, DNAH3, BMERB1, POU5F1P4, NPHS2, UAP1, MIR4735, TEDDM1, GLUL, RGSL1, LINC00272,
TOR1AIP1, LAMC1, PKLR, HCN3, KIAA0040, TNN, PEX19, CD84, SLAMF6, IGSF8, KCNJ9, SCARNA3, PDZD9, ASH1L-AS1, ACSM1, ATF6, BRINP3, LOC730102, COPA, GLRX2, FCER1A, SNHG28, SLAMF8, LMNA, MIR488,
MIR4424, TEX35, C1orf220, MIR1278, IL20, GBA1LP, FBXO28, DEGS1, ZKSCAN2, LCMT1-AS2, MPZL1, HS3ST2, YY1AP1, EARS2, GGA2, KCNN3, RALGPS2, SCNN1G, PDILT, CHP2, ASH1L, MSTO1, SLAMF1, RO60, KPLCE,
RBBP6, ARSB, NLGN4Y, NLGN4Y-AS1, IGSF6, KDM8, MIR205HG, MIR205, CACYBP, CFH, CR2, MAPKAPK2, IL19, MIR4742, WDR26, CNIH4, LBR, CAPN8, DNM3, AQP8, LCMT1, SELP, TRAF3IP3, C1orf74, CCDC185,
HSD11B1, G0S2, DCAF6, UBFD1, UMOD, MIR320B2, IRF6, ERCC4, NPL, TMSB4Y, USP9Y, BROX, FAM177B, MIA3, AIDA, HHIPL2, TAF1A, CLEC19A, TMC7, ITPRIPL2, COQ7, TNRC6A, CCP110, GDE1, VPS35L,
TMC5, LAMC2, SLC5A11, LINC02817, CDR2, CDH4, MIR664A, SNORA36B, MIR215, MIR194-1, IARS2, HAPSTR1, KIAA1614, RXRG, GYG2P1, ATF7IP2, VANGL2, ALDH9A1, S100A9, EEF2K, LYPLAL1, HSPA6, MIR193B, MIR365A, BFAR,
UCHL5, FCGR2A, CDKN2A-AS1, CD34, DDX11L10, BCAR4, PPIAL4E, CACNG3, ARL6IP1, SCNN1B, STUM, NDUFAB1, GP2, ACBD3, LIN9, MIXL1, NVL, LEFTY1, PYCR2, SDE2, LEFTY2, MIR4260, ABCB10, RNF187, DUSP5P1,
ACTA1, NUP133, SRP9, PPP2R2B, BATF3, DUSP10, SYT17, SMG1, KCNT2, LINC00467, RSL1D1, HLX, ERN2, SERTAD4-AS1, SERTAD4, BPNT1, DEXI, POLR3E, FAM163A, SLC30A10, LHX4, NEK2, CACNA1E, KIRREL1, RRN3P3,
NUBP1, TVP23A, EMP2, MLST8, MIR4717, SNORD60, MIR3677, MIR3180-5, MIR940, BRICD5, RAB26, RNPS1, DNASE1L2, E4F1, MIR4516, ECI1, PGP, METTL9, ARHGAP17, SLAMF9, MIR4718, KNOP1, LINC00210, LOC652276, FLJ42627,
TGFB2-AS1, RRP15, INTS3, TNFRSF17, ACSM2B, BRINP2, MRTFB, USP31, MIR29C, MIR29B2, LOC148696, TP53BP2, LINC01347, CAPN2, ZC3H7A, NENF, CDKN2B, NPIPB5, SMG1P1, RPS15A, PALB2, UTP25, JMJD4, ZNF847P, LOC100130093,
WNT9A, SNAP47, MIR5008, ITPKB, GJC2, PRSS38, IBA57, PSEN2, GUK1, C1orf35, MIR3620, MRPL55, WNT3A, ARF1, H3-3A, PACC1, SNORA16B, PPP2R5A, TAF5L, LRRC52, SPHAR, RAB4A, TRIM17, H2BC26, H2AC25,
H3-4, MIR4666A, CCSAP, SNORA64, SNHG9, SNORA10, SNORA78, RPS2, ZNF598, NPW, SYNGR3, RNF151, MIR3122, DTL, MSRB1, RPL3L, NDUFB10, GARIN4, ATF3, KIFAP3, RD3, TRAF5, PLK1, DCTN5, ACSM5,
URB2, GSPT1, MGST3, DDR2, TMEM186, EPRS1, SLC30A1, PLA2G10, HNRNPU, RASAL2, ERVK13-1, PBX1, TRAF7, ABCA3, CASKIN1, PKD1, MIR1225, KCTD5, MIR3178, NTN3, ATP6V0C, AMDHD2, TEDC2, CEMP1, TBC1D24,
ABCA17P, CCNF, PDPK1, GPRC5B, LYPLAL1-AS1, NOS1AP, RCOR3, ZBTB18, LITAF, NHERF2, NTHL1, SCAP, TNP2, PRM1, PRM3, PRM2, SOCS1, CAMK1G, LOC400794, GFER, FAHD1, MEIOB, CEP20, ABL2, LOC440704,
HS3ST6, FLVCR1-DT, DNAJA3, TATDN3, NSL1, MROH9, METTL22, TMEM114, ACSM2A, PAPPA2, PLEKHA6, MTARC1, COX20, TSC2, ADSS2, CIITA, TEKT5, INTS7, PRSS27, SRRM2-AS1, TBL3, NOXO1, FLVCR1, ANGEL2, VASH2,
TTTY15, NMNAT2, MIR3177, TGFB2, ASTN1, COQ8A, CD244, PARN, PLXNA2, PIGZ, PGBD5, RBM34, CNIH3, PCYT1B, RMI2, RPS6KC1, PARP1, LINC01132, SNRPD2P2, EXOC8, SPRTN, GNPAT, LOC149373, HAGH, LINC00254,
VASN, HMOX2, DNAAF8, SMIM22, SEPTIN12, ZNF500, NMRAL1, MIR4753, UBN1, CDKN2B-AS1, IGFALS, SPSB3, NUBP2, TDRD5, LPGAT1, DESI2, SPMIP3, PRSS21, PRSS33, SRRM2, PRSS41, ELOB, ZG16B, PRSS30P, FLYWCH2,
PRSS22, KCTD3, JPT2, TRIM11, LINC00538, PROX1, CAPN9, C1orf198, CD46, NAGPA-AS1, NAGPA, C16orf89, ENAH, TXNDC11, MIR1537, CLEC16A, LINC01354, COA6, IRF2BP2, TRIM67, FSAF1, CORO7, CDIP1, C16orf96, NUDT16L1,
B3GALNT2, ROGDI, ANKS3, AURKAP1, C1orf115, DISC2, USP7, SYT14, NCBP2AS2, GLIS2, PAM16, PMM2, DRC8, MARK1, RNU5F-1, DNAH14, NID1, CPPED1, TNFRSF12A, HCFC1R1, CLDN9, CLDN6, MMP25, LOC100128770, BICDL2,
THOC6, PAQR4, PKMYT1, KREMEN2, FLYWCH1, GREP1, ERO1B, TLR5, SNN, TTC13, MIR1182, FAM89A, ARV1, AGT, ZSCAN10, COP1, TSNAX, LINC00582, ALG1, EEF2KMT, MIR4671, SEC14L5, SPRYD3, CTSE, LYST,
LINC00184, TBCE, GGPS1, MIR4677, NCBP2, ARID4B, MGRN1, UBALD1, CORO7-PAM16, LOC100507501, TFAP4, EME2, MRPS34, NME3, ABCC6P2, RAB3GAP2, CD48, IL32, CDKN2A, UNKL, TSR3, CCDC154, GNPTG, UQCC4, BAIAP3,
HEATR1, LGALS8-AS1, IQCK, SUSD4, EDARADD, GNG4, REXO6P, CR1L, COG2, SOX8, RBMY2EP, EPHX1, ZNF678, C1QTNF8, CATSPERE, NBPF15, PRKY, TTTY10, EIF1AY, AMELY, CLCN7, UBE2I, LGALS8, ZNF213, ZNF205-AS1,
ZNF205, TMEM204, SPATA17, TXLNGY, BCORP1, OR1F2P, ZNF200, OR1F1, TIGD7, ZNF263, ZNF75A, LINC00921, LMF1, FBXL16, CCDC78, CIAO3, METRN, HAGHL, ANTKMT, MAP10, SWT1, GLYR1, TBL1Y, SSTR5-AS1, SSTR5,
ABAT, NIBAN1, MAPK8IP3, XPR1, CR1, CRAMP1, SMYD2, MEFV, OR2C1, MTRNR2L4, ZNF174, ZSCAN32, GATA6, IFT38, C16orf90, PRR25, GNG13, WDR24, WFIKKN1, METTL26, MCRIP2, MTR, NTPCR, PPL, OBSCN,
ERCC2, TTTY16, TTTY14, MIR4427, KCNK1, MAP3K21, PTX4, TPSB2, TPSAB1, SLX4, NLRC3, NAA60, ZNF597, NCOR1P1, TARBP1, EIF2D, RHBDL1, JMJD8, STUB1, TMEM63A, SRL, HS3ST4, SIPA1L2, CEP170, LCE3B,
LOC100134868
